Organism: Homo sapiens
Source: DisGeNET, all sources
Class: Finding

Score 0.1 to 0.3 (14):
ACTL6A, ERCC2, ERCC3, GTF2E2, SMARCB1, SOX5, RNF113A, NOG, FIG4, SRCAP, POLR3A, VAC14, MPLKIP, GTF2H5

Disease: Aplasia/Hypoplasia of the nails
UMLS: C1859077
